Organism: Dictyostelium discoideum
Source: Gene Ontology annotations
Aspect: biological process
Evidence codes: IEA electronic annotation

Genes annotated directly: involved in, IEA (5):
- DDB_G0271676 (Cdc15/Fes/CIP4 domain-containing protein)
- DDB_G0271812 (hypothetical protein)
- mgp1 (Cdc15/Fes/CIP4 domain-containing protein)
- mgp2 (Cdc15/Fes/CIP4 domain-containing protein)
- mgp3 (Cdc15/Fes/CIP4 domain-containing protein)

Further genes annotated to more specific terms (198):
DDB_G0293176, pakD, pakE, DDB_G0270932, DDB_G0272811, myoE, limB, aprA, erkB, dhkI-1, rasG, sdhA, act13, gpaA, DDB_G0271086, dagA, spkA-1, pldB, lrrA, myoA, migA, DAip1, myoB, gpgA, spkA-2,
gcA, vilA, DDB_G0282055, shkA, DDB_G0292622, pikB, pkbA, act15, midA, abcE1, DDB_G0271806, DDB_G0282119, gpaD, iplA, gpbA, cpnA, DDB_G0281803, DDB_G0272368, smkA, DDB_G0270774, rapA, Dd5P3, gxcT, pkaC, mip1-1,
culA, act21, fip-1, yakA, DDB_G0293012, DDB_G0284065, DDB_G0279575, nae1, DDB_G0287769, act16, DDB_G0272486, mekA, vasP, pdkB, cln5, sgcA, rasD, paxB, act11, sglA, gtaC, gefH, DDB_G0283983, stlA, srfA,
DDB_G0293044, ampA, DDB_G0284171, alyL, DDB_G0288977, rasC, act12, yelA, gefM, act10, ctxB, plaA, Dd5P1, mhkC, myoG, myoF, lvsE, grlE, DDB_G0274743, mip1-2, DDB_G0267602, dimA, erkA, nhe1, act2,
gpaF, hd, DDB_G0281639, pkgB, napA, mhcA, krsB, DDB_G0267588, DG1091, pikA, carA-1, act6, psrA, eppA, wipA, act5, DDB_G0287823, atg1, snfA, abcB7, carC, proC, pakC, atg9, lst8,
mpl1, limE, gacH, forF, pikD, arpB, adprt1A, act7, racB, act20, fip-2, roco4, abiA, piaA, DDB_G0276969, gefA, gxcA, DDB_G0287875, pdeD, elmoE, pakA, DDB_G0279573, gefL, hspA, pdkA,
scrA, racE, DDB_G0292988, myoD, racC, act9, limD1, tsuA, act19, DDB_G0274695, grlL, act14, gnrA, DDB_G0294557, act4, DDB_G0293544, amiB, gefE, frmA, ctxA, fttB, act1, myoK, gskA, rac1B,
abpC, abcB1, phg2, zizB, DDB_G0292036, DDB_G0278215, DDB_G0281669, gpaE, gapA, gpaB, DDB_G0275303, carA-2, pten, gacG, rgaA, DG1105, DDB_G0285927, DDB_G0272038, mhkA, phlp1, act8, Dd5P2, secG

GO term: taxis
The directed movement of a motile cell or organism in response to an external stimulus.
Identifier: GO:0042330
Synonyms: directed movement in response to stimulus
Parent terms: is a locomotion; part of response to external stimulus
Child terms with annotated genes: chemotaxis (177); energy taxis (45); thermotaxis (7)
